GO term: regulation of establishment of cell polarity
Species: Gallus gallus
Database: Gene Ontology annotations
Description: Any process that modulates the frequency, rate or extent of establishment of cell polarity.
Identifier: GO:2000114
Synonyms: regulation of cell polarization
Parent terms: is a regulation of establishment or maintenance of cell polarity
Regulates: regulates establishment of cell polarity
Child terms with annotated genes: regulation of establishment of bipolar cell polarity (2); regulation of establishment of T cell polarity (4)
Aspect: biological process
Evidence codes: IBA biological aspect of ancestor; IEA electronic annotation; ISS sequence or structural similarity

Genes annotated directly (4):
- KRIT1 (KRIT1, ankyrin repeat containing): involved in, IBA; IEA
- PLEKHG3 (pleckstrin homology and RhoGEF domain containing G3): involved in, IBA; IEA
- RACK1 (receptor for activated C kinase 1): involved in, ISS
- RIPOR2 (RHO family interacting cell polarization regulator 2): involved in, ISS

Genes annotated directly: involved in, IEA (6):
ARFGEF1, RAP1B, CDH5, KIF20B, SHTN1, KANK1

Further genes annotated to more specific terms (5):
- ABL1 (ABL proto-oncogene 1, non-receptor tyrosine kinase)
- ANKFN1 (ankyrin repeat and fibronectin type III domain containing 1)
- ANKFN1L (ankyrin repeat and fibronectin type-III domain-containing 1-like)
- DOCK8 (dedicator of cytokinesis 8)
- GSN (gelsolin)
